Organism: Homo sapiens
Source: miEAA, NPInter mature

microRNAs (29):
- hsa-miR-103a-2-5p
- hsa-miR-1202
- hsa-miR-1237-3p
- hsa-miR-124-3p
- hsa-miR-1265
- hsa-miR-135a-5p
- hsa-miR-135b-3p
- hsa-miR-138-2-3p
- hsa-miR-142-3p
- hsa-miR-148a-3p
- hsa-miR-148b-3p
- hsa-miR-182-3p
- hsa-miR-1825
- hsa-miR-199a-3p
- hsa-miR-199b-3p
- hsa-miR-27b-3p
- hsa-miR-30b-3p
- hsa-miR-3168
- hsa-miR-3192-5p
- hsa-miR-376a-3p
- hsa-miR-376b-3p
- hsa-miR-4255
- hsa-miR-4277
- hsa-miR-4299
- hsa-miR-512-3p
- hsa-miR-561-3p
- hsa-miR-578
- hsa-miR-622
- hsa-miR-643

microRNA set: TTC27
